Fiz1 (Flt3 interacting zinc finger protein 1)
Mus musculus, RegNetwork

Targets (3):
Flt3 Kit Map2k5
